Organism: Homo sapiens
Source: Gene Ontology annotations
Aspect: biological process
Evidence codes: IBA biological aspect of ancestor; IMP mutant phenotype

Genes annotated directly (3):
- TRMT10B (tRNA methyltransferase 10B): involved in, IBA
- TRMT10A (tRNA methyltransferase 10A): involved in, IMP PMID:32392304; IBA
- TRMT5 (tRNA methyltransferase 5): involved in, IBA

GO term: tRNA N1-guanine methylation
The process whereby a guanine in tRNA is methylated at position N1 of the guanine.
Identifier: GO:0002939
Parent terms: is a tRNA methylation
